Gene set: X chromosome trisomy Xq
Species: Homo sapiens
Database: Enrichr library Rare Diseases AutoRIF ARCHS4 Predictions
Set type: genes associated with a disease
Resource: https://amp.pharm.mssm.edu/geneshot/

Genes (200):
RPAP2, MIPOL1, GP9, NCOA4, TMEM63A, SH3BGRL, LIMS1, NDFIP1, CNTNAP4, NCKAP1L, MLLT6, MTURN, RP11-632K20.7, HERC1, DDX17, STAT5B, GAS7, CAVIN2, SERINC1, SLC12A6, PDE6H, ATP8A1, LRCH4, GGTA1P, C11orf21,
PTGS1, SCD5, MAPRE2, FEZ1, TMOD2, CXCR2P1, NCBP2L, PRKAR2B, SLCO1A2, MOG, ELMO1, MMD, AQP10, FAM241A, SEPTIN5, ARHGAP4, TREML1, RP11-488L18.4, MFAP3L, MVB12B, TUBB1, GSTA6P, MAN2A2, SCGB1C2, WHAMMP3,
SNN, NLRP1, PER1, ZNF445, ZNF365, PPP3R1, HELB, PI4KA, PF4V1, RGS18, CFLAR, ADGRE2, ATP2A3, APBA2, PPBPP2, TSPOAP1, TSC22D1, WASF1, UNC13D, WHAMMP2, MADD, GRK2, PEX5L, CABP5, NAPB,
GOLGA8N, CLEC1B, VAMP2, FGF13, DGKZ, PTPN18, KCNV1, RUFY1, CLASP2, GP6, DDX11L2, FAXDC2, P2RX1, MAP3K7CL, SPOCK2, CMTM5, SEPTIN4, SIK3, DDX11L10, SYNJ1, KIAA0513, RTN1, MAPK8IP3, RP11-1180F24.1, SECISBP2L,
OGT, BEND2, RASGRP2, BLOC1S6, ABCA2, KCNAB2, KAT6A, ATP9B, RTN3, MBP, RAPGEF5, LY6G6F, KIF28P, FRY, WIPF1, RAB27B, DNM3, HSD17B3, PTCRA, PJA2, SCGB1C1, TSPAN7, PRKACB, DNAJC6, FMNL1,
PRKCB, MARF1, PPBP, RCVRN, ARRB1, CLSTN3, KLF13, MOBP, TMC8, FRMD3, OPALIN, CELF2, IDS, TMEM91, ZEB2, WBP2, MPIG6B, CORO7, SYT11, AKAP19, ERMN, RP11-578F21.9, RASA3, DDX11L9, GNAT1,
TTYH2, DDX11L1, TNK2, DOCK2, LGALS12, ACRBP, GABBR1, SUN2, GRAP2, IMPG1, RGS6, GCSAML, SARAF, SFT2D2, NAT8B, MINDY1, TPP1, MARCHF2, HECTD4, CYSLTR1, SH3TC2, ZKSCAN8, SPX, MAX, CNST,
ADCY7, REL, APLP1, CYB5R4, SRRM2, SYT1, P2RY12, SELP, RALGDS, GP1BA, SYNE3, SLFN14, LENG8, TERF2IP, SEC14L5, ASPA, PHACTR3, JMJD7-PLA2G4B, PLCB2, E2F6P4, IRAK3, PF4, DAPP1, CPNE5, MAG
